hydrolase activity, acting on carbon-nitrogen (but not peptide) bonds, in linear amidines
Homo sapiens, Harmonizome dataset GO Molecular Function Annotations

Catalysis of the hydrolysis of any non-peptide carbon-nitrogen bond in a linear amidine, a compound of the form R-C(=NH)-NH2. (Gene Ontology, GO_0016813)

Link: http://amigo.geneontology.org/amigo/term/GO:0016813
Set type: molecular function
Association: gene-molecular function associations from curated gene annotations
Measurement: association by literature curation

Genes (12):
- DDAH1 (dimethylarginine dimethylaminohydrolase 1)
- PADI1 (peptidyl arginine deiminase 1)
- GATM (glycine amidinotransferase)
- PADI4 (peptidyl arginine deiminase 4)
- AGMAT (agmatinase (putative))
- ALLC (allantoicase)
- ARG2 (arginase 2)
- PADI2 (peptidyl arginine deiminase 2)
- ARG1 (arginase 1)
- PADI6 (peptidyl arginine deiminase 6)
- DDAH2 (DDAH family member 2, ADMA-independent)
- PADI3 (peptidyl arginine deiminase 3)
